Azotemia
Homo sapiens, Rat Genome Database disease ontology annotations

A biochemical abnormality referring to an elevation of BLOOD UREA NITROGEN and CREATININE. Azotemia can be produced by KIDNEY DISEASES or other extrarenal disorders. When azotemia becomes associated with a constellation of clinical signs, it is termed UREMIA.

Identifier: DOID:9000445
Parent terms: is a uremia; is a Pathologic Processes
Evidence codes: EXP inferred from experiment; IAGP association of genotype and phenotype

Genes annotated directly (6):
- CUBN (cubilin): IAGP from ClinVar
- GATA3 (GATA binding protein 3): IAGP from ClinVar PMID:25741868
- GH1 (growth hormone 1): EXP from CTD PMID:14728886
- OCRL (OCRL inositol polyphosphate-5-phosphatase): IAGP from ClinVar PMID:19390221
- REN (renin): EXP from CTD PMID:6338847
- UMOD (uromodulin): IAGP from ClinVar PMID:21868615; IAGP from ClinVar PMID:25741868
